# Uric acid nephrolithiasis

Organism: Homo sapiens
Source: Human Phenotype Ontology gene annotations

The presence of uric acid-containing calculi (stones) in the kidneys.

Genes with this phenotype in their diseases (13):
- ALG9 (ALG9 alpha-1,2-mannosyltransferase): Autosomal dominant polycystic kidney disease (ORPHA:730, occasional)
- APRT (adenine phosphoribosyltransferase): Adenine phosphoribosyltransferase deficiency (ORPHA:976, occasional)
- DNAJB11 (DnaJ heat shock protein family (Hsp40) member B11): Autosomal dominant polycystic kidney disease (ORPHA:730, occasional)
- PKD2 (polycystin 2, transient receptor potential cation channel): Autosomal dominant polycystic kidney disease (ORPHA:730, occasional)
- GANAB (glucosidase II alpha subunit): Autosomal dominant polycystic kidney disease (ORPHA:730, occasional)
- IFT140 (intraflagellar transport 140): Autosomal dominant polycystic kidney disease (ORPHA:730, occasional)
- ALG5 (ALG5 dolichyl-phosphate beta-glucosyltransferase): Autosomal dominant polycystic kidney disease (ORPHA:730, occasional)
- BICC1 (BicC family RNA binding protein 1): Autosomal dominant polycystic kidney disease (ORPHA:730, occasional)
- NEK8 (NIMA related kinase 8): Autosomal dominant polycystic kidney disease (ORPHA:730, occasional)
- PKD1 (polycystin 1, transient receptor potential channel interacting): Autosomal dominant polycystic kidney disease (ORPHA:730, occasional)
- HPRT1 (hypoxanthine phosphoribosyltransferase 1): Hypoxanthine guanine phosphoribosyltransferase partial deficiency (ORPHA:79233, occasional)
- SLC22A12 (solute carrier family 22 member 12): hypouricemia, renal 1 (OMIM:220150, 2/2)
- PRPS1 (phosphoribosyl pyrophosphate synthetase 1): Severe phosphoribosylpyrophosphate synthetase superactivity (ORPHA:411543, very frequent); Mild phosphoribosylpyrophosphate synthetase superactivity (ORPHA:411536, frequent); phosphoribosylpyrophosphate synthetase superactivity (OMIM:300661)

Further genes annotated to more specific terms (1):
SLC2A9

Identifier: HP:0000791
Synonyms: Uric acid stones; Uric acid urolithiasis
Parent terms: is a Kidney stone
Child terms with annotated genes: Uric acid urolithiasis independent of gout (2)
